# humerus pre-cartilage condensation

Organism: Mus musculus
Source: Alliance of Genome Resources curated wild-type expression
Aspect: anatomical structure

Genes expressed here (24):
- Col10a1 (collagen, type X, alpha 1): (TS20, RNA in situ) PMID:10465785
- Col2a1 (collagen, type II, alpha 1): (TS20, immunohistochemistry) PMID:12086466; (TS20, RNA in situ) PMID:14516672; 2 more
- Fgf9 (fibroblast growth factor 9): (TS20, RNA in situ) PMID:10571691
- Foxa3 (forkhead box A3): (TS20, RNA in situ) PMID:8187630
- Gata6 (GATA binding protein 6): (TS20, RNA in situ) PMID:18191120
- Gli1 (GLI-Kruppel family member GLI1): (TS20, RNA in situ) PMID:10465785; (TS20, RNA in situ) PMID:10495271
- Hoxa10 (homeobox A10): (TS20, RNA in situ) PMID:7862151
- Hoxd8 (homeobox D8): (TS20, RNA in situ) PMID:1982431
- Hoxd9 (homeobox D9): (TS20, RNA in situ) PMID:1982431; (TS20, RNA in situ) PMID:2569970
- Ihh (Indian hedgehog): (TS20, RNA in situ) PMID:17481601; (TS20, RNA in situ) PMID:10495271; 2 more
- Lgr5 (leucine rich repeat containing G protein coupled receptor 5): (TS20, RNA in situ) PMID:18191120
- P3h1 (prolyl 3-hydroxylase 1): (TS20, RNA in situ) PMID:18798549
- Papss2 (3'-phosphoadenosine 5'-phosphosulfate synthase 2): (TS20, RNA in situ) PMID:17436279
- Pcsk6 (proprotein convertase subtilisin/kexin type 6): (TS20, RNA in situ) PMID:8698813
- Pkdcc (protein kinase domain containing, cytoplasmic): (TS20, knock-in reporter) PMID:19465597
- Ptch1 (patched 1): (TS20, RNA in situ) PMID:10465785
- Pth1r (parathyroid hormone 1 receptor): (TS20, RNA in situ) PMID:7524627; (TS20, RNA in situ) PMID:12086466
- Rbl1 (RB transcriptional corepressor like 1): (TS20, immunohistochemistry) PMID:12086466
- Rbl2 (RB transcriptional corepressor like 2): (TS20, immunohistochemistry) PMID:12086466
- Runx2 (runt related transcription factor 2): (TS20, immunohistochemistry) PMID:12086466; (TS20, knock-in reporter) PMID:10072783; 4 more
- Runx3 (runt related transcription factor 3): (TS20, RNA in situ) PMID:17481601
- Shox2 (SHOX homeobox 2): (TS20, RNA in situ) PMID:17481601
- Trps1 (transcriptional repressor GATA binding 1): (TS20, RNA in situ) PMID:14516672
- Zscan10 (zinc finger and SCAN domain containing 10): (TS20, RNA in situ) PMID:25111779

Identifier: EMAPA:17427
Parent terms: is a forelimb pre-cartilage condensation; part of upper arm mesenchyme
